Gene list: The TFs that control the second layer of gene reprogramming
Species: Homo sapiens
Database: Enrichr library Enrichr Users Contributed Lists 2020
Set type: gene lists contributed by users
Resource: https://maayanlab.cloud/Enrichr

Genes (21):
- STAT5A (signal transducer and activator of transcription 5A)
- SMAD3 (SMAD family member 3)
- SP1 (Sp1 transcription factor)
- STAT1 (signal transducer and activator of transcription 1)
- NOTCH1 (notch receptor 1)
- CREB1 (cAMP responsive element binding protein 1)
- STAT5B (signal transducer and activator of transcription 5B)
- HIF1A (hypoxia inducible factor 1 subunit alpha)
- MYB (MYB proto-oncogene, transcription factor)
- ELK1 (ETS transcription factor ELK1)
- CTNNB1 (catenin beta 1)
- NFATC4 (nuclear factor of activated T cells 4)
- NFATC3 (nuclear factor of activated T cells 3)
- JUN (Jun proto-oncogene, AP-1 transcription factor subunit)
- TP53 (tumor protein p53)
- STAT3 (signal transducer and activator of transcription 3)
- SRF (serum response factor)
- RELA (RELA proto-oncogene, NF-kB subunit)
- NFATC1 (nuclear factor of activated T cells 1)
- SMAD1 (SMAD family member 1)
- NFATC2 (nuclear factor of activated T cells 2)
